Organism: Danio rerio
Source: FishEnrichr library GO Biological Process GeneRIF Predicted zscore
Set type: genes predicted for the term from their co-expression with genes already linked to it

Genes (54):
krt8 fbl ssrp1a ackr3b sae1 dusp6 lamb1a ddx39ab slc43a1a arf1 vclb yap1 metap2b ybx1 slc16a1b ehd1b wnt5b vangl2 net1 pcna gspt1l etv4 s1pr1 panx1a gas6
fgfr1a boc tp53bp2a fzd7a hcfc1a elavl1a sox19a wls pard6gb smarca4a plxnb2a.1 akt2 ror2 ctnna1 ephb4b id1 ryk rock2a ccnd1 itga5 dvl2 snai1a amotl2a ajuba creb3l2
smo ism1 snu13b rac1a

Gene set: skeletal system morphogenesis (GO:0048705)
